# GO0010881 regulation of cardiac muscle contraction by regulation of the release of sequestered calcium ion

Organism: Mus musculus
Source: miEAA, miRWalk GO mature

microRNAs (13):
mmu-miR-149-5p mmu-miR-15a-5p mmu-miR-17-5p mmu-miR-19b-3p mmu-miR-223-3p mmu-miR-24-3p mmu-miR-26a-5p mmu-miR-301b-3p mmu-miR-324-3p mmu-miR-34b-5p mmu-miR-425-5p mmu-miR-541-5p mmu-miR-9-5p
